Gene set: PMC9151573-18 2022 4345 MOESM2 ESM.xlsx-Cluster Up In GM Down In SM-Gene Names
Species: Homo sapiens
Database: Enrichr library Rummagene signatures
Study: PMC9151573
Set type: gene sets mined from supplementary tables of open-access papers
Resource: https://rummagene.com/

Labelled up (133):
PSMC2, ENO1, TUBA1C, YARS1, PCBP2, TNPO1, DSTN, PPP2R1A, HSP90B2P, PRDX2, AKR1A1, HSPA5, TUBB4B, YWHAZ, UBA1, PRDX6, TUBA1B, SRP54, PSMD3, USP7, SEPTIN2, HSP90AB1, ACTR3, RHEB, NQO1,
NMD3, G6PD, ACTR2, EEF1D, CSRP1, BZW1, TRAP1, HNRNPK, ATP5F1A, PRDX1, PGK1, YWHAG, ACTG1, RACK1, YWHAQ, PCBP1, LDHA, HSPD1, ATP5MGL, EEF2, RPSA, TAGLN2, NUDC, RPSA2, SRP68,
AKR1B1, MDH2, RAB6D, PHB1, PHGDH, TPI1, INPP5D, PTPN1, PGM1, RTRAF, HSPA9, PPME1, EIF4H, RAB6A, ACTB, HSP90AB3P, FSCN1, SMIM15, FBL, BLVRA, YWHAE, FARP1, DDX39A, EIF2A, ATAD3C,
POR, RAB6C, WDR1, ATAD3A, TPM3, DYNC1LI1, DDX3X, ATP5MG, ABR, PSMD11, MAP2K3, PSME2, HSPA8, TTK, HSP90AA4P, P4HB, PPIA, IDH1, YWHAB, SEC23A, HSP90AA1, EFTUD2, CFL1, ATAD3B, METTL1,
DPP3, HSP90B1, SULT2A1, FLNA, NPEPPS, CCT2, STIP1, UPF1, PYGL, PKM, PDLIM5, TUBB, S100A4, VCL, CCT4, LYZ, FUBP1, CAP1, TNS3, PFN1, CUL5, PDIA3, STPG2, ARHGDIA, ALDOA,
SSR3, KPNB1, RFC5, CAPN2, PRPS1, ATP5F1B, GTF3C5, CS
